# multiple endocrine neoplasia type 4

Organism: Danio rerio
Source: Alliance of Genome Resources disease annotations
Evidence codes: IEA electronic annotation

A multiple endocrine neoplasia that is characterized by hyperparathyroidism and multiple endocrine tumors and that has material basis in mutations in the CDKN1B gene on chromosome 12p13 resulting in a reduction in the amount of functional p27 tumor suppressor protein which allows cells to grow and divide unchecked.

Associated genes (2):
- cdkn1ba (cyclin dependent kinase inhibitor 1Ba): implicated via orthology, IEA based on CDKN1B (Hsa)
- cdkn1bb (cyclin dependent kinase inhibitor 1Bb): implicated via orthology, IEA based on CDKN1B (Hsa)

Identifier: DOID:0080137
Synonyms: MEN4; multiple endocrine neoplasia, type IV
Parent terms: is a autosomal dominant disease; is a multiple endocrine neoplasia
